Disease: biotin-responsive basal ganglia disease
Species: Drosophila melanogaster
Database: Alliance of Genome Resources disease annotations
Description: A basal ganglia disease that is characterized by recurrent subacute encephalopathy, has symptom confusion, has symptom seizure, has symptom ataxia, has symptom dystonia, has symptom supranuclear facial palsy, has symptom external ophthalmoplegia, and has symptom dysphagia.
Identifier: DOID:0050659
Synonyms: BBGD; BBTGD; biotin ganglia disease, biotin-thiamine responsive; biotin-thiamine-responsive basal ganglia disease; BTBGD; encephalopathy, thiamine-responsive
Parent terms: is a basal ganglia disease
Evidence codes: IEA electronic annotation

Associated genes (3):
- CG6574 (uncharacterized protein): implicated via orthology, IEA based on SLC19A3 (Hsa), Slc19a3 (Mmu), folt-3 (Cel)
- CG14694 (uncharacterized protein): implicated via orthology, IEA based on SLC19A3 (Hsa), Slc19a3 (Mmu), folt-3 (Cel)
- CG17036 (uncharacterized protein): implicated via orthology, IEA based on SLC19A3 (Hsa), Slc19a3 (Mmu), folt-3 (Cel)
